Gene set: KNS-81-FD
Species: Homo sapiens
Database: Harmonizome dataset COSMIC Cell Line Gene CNV Profiles
Set type: cell line
Association: gene-cell line associations by copy number variation of gene across cell lines
Measurement: copy number variation by microarray

Low copy number (7):
LINC00597 NF2 KDM1A HTR1D LUZP1 MIR3115 DDX53
